Gene list: MEIS2
Species: Homo sapiens
Database: Harmonizome dataset Pathway Commons Protein-Protein Interactions
Description: Meis homeobox 2. This gene encodes a homeobox protein belonging to the TALE ('three amino acid loop extension') family of homeodomain-containing proteins. TALE homeobox proteins are highly conserved transcription regulators, and several members have been shown to be essential contributors to developmental programs. Multiple transcript variants encoding distinct isoforms have been described for this gene. [provided by RefSeq, Jul 2008] (NCBI Entrez Gene Database, 4212)
Link: http://www.ncbi.nlm.nih.gov/gene/4212
Set type: interacting protein
Association: protein-protein associations from low-throughput or high-throughput protein-protein interaction data
Measurement: association by data aggregation

Genes (19):
- PBX1 (PBX homeobox 1)
- HOXA13 (homeobox A13)
- HMGA1 (high mobility group AT-hook 1)
- ZNHIT3 (zinc finger HIT-type containing 3)
- PBX2 (PBX homeobox 2)
- PBX3 (PBX homeobox 3)
- TRIM25 (tripartite motif containing 25)
- ARNT2 (aryl hydrocarbon receptor nuclear translocator 2)
- HOXB8 (homeobox B8)
- PDX1 (pancreatic and duodenal homeobox 1)
- TLX1 (T cell leukemia homeobox 1)
- PKNOX1 (PBX/knotted 1 homeobox 1)
- SOX2 (SRY-box transcription factor 2)
- HOXA9 (homeobox A9)
- DGCR6 (DiGeorge syndrome critical region gene 6)
- SP1 (Sp1 transcription factor)
- CRBN (cereblon)
- SQSTM1 (sequestosome 1)
- APP (amyloid beta precursor protein)
